Organism: Homo sapiens
Source: Gene Ontology annotations
Aspect: biological process
Evidence codes: IEA electronic annotation; ISS sequence or structural similarity

Genes annotated directly (1):
- JAG1 (jagged canonical Notch ligand 1): involved in, ISS; IEA

GO term: endocardial cushion cell development
The process whose specific outcome is the progression of an endocardial cushion cell over time, from its formation to the mature state.
Identifier: GO:0061444
Parent terms: is a cardiac cell development; part of endocardial cushion cell differentiation
